Organism: Mus musculus
Source: DoRothEA, low-confidence levels D and E
Confidence scale: A (highest, curated) to E (lowest, predicted from motifs or co-expression)

Confidence E, negative mode of regulation (1):
Hoxb8

Confidence E, positive mode of regulation (476):
1700013H16Rik, 1700040F15Rik, 2510039O18Rik, 3425401B19Rik, 3830403N18Rik, 4930522H14Rik, 5730480H06Rik, Aarsd1, Acta1, Acvr2a, Adamtsl1, Adar, Adgrv1, Akap3, Akr1d1, Amotl2, Ampd1, Angpt1, Angptl1, Ank2, Antxrl, Ap1g1, Ap2b1, Aplf, Apobec2,
Apod, Arhgap11a, Arhgap28, Arhgap29, Arhgef7, Arln, Arpp21, Atp10d, Atp11b, Atp13a5, Atp2a1, Atp5f1a, Atxn2l, Aurkc, Aven, Avl9, AW554918, Azi2, B3gnt5, Bmerb1, Bmpr1b, Boc, Borcs8, Brip1, Bud23,
Cables1, Cacna1d, Cacna1s, Cacnb4, Cacng1, Calhm5, Calm4, Calm5, Caps2, Cask, Casp14, Cc2d2a, Ccdc177, Ccdc181, Ccdc80, Ccdc88a, Ccl28, Cct3, Cd40lg, Cdadc1, Cdc42bpb, Cdh7, Cebpe, Cela2a, Celsr2,
Chd2, Chd9, Chodl, Ckm, Clca2, Cldnd1, Clnk, Cnot11, Cntn6, Col18a1, Col3a1, Cops8, Cox4i1, Cplane1, Cpne8, Crls1, Crygn, Csde1, Csnk1a1, Csrp3, Cxcl9, Cyld, Cysltr1, Czib, Dbr1,
Dcp1b, Ddn, Dennd2b, Des, Dgcr6, Dhrs7c, Dlat, Dmd, Dnah6, Dnajc19, Dnajc30, Dock10, Dock8, Dpt, Dpysl3, Dst, Dydc2, Dyrk4, Edc4, Elp3, Emc3, Emc8, Emc9, Eml1, En1,
Eprs1, Exoc8, F11, F11r, Fabp3, Fabp6, Fam181a, Fat4, Faxc, Fbxl13, Fbxo7, Ffar3, Fgd5, Fkbp15, Flg2, Flnc, Frmd6, Frrs1, Fyb2, Fyco1, G6pd2, G6pdx, Gas2, Gdf7, Gfra1,
Ggct, Ghr, Glis3, Gmpr2, Gnat1, Gnb4, Gnptab, Gon4l, Grap2, Greb1, Gsn, Gstp1, Gstp2, Gtf2h1, Guca2b, Haus1, Hbs1l, Hjv, Hnmt, Hoxa10, Hoxa11, Hoxa9, Hoxb3, Hoxb5, Hoxc11,
Hoxc13, Hoxc4, Hoxc6, Hoxc8, Hoxc9, Hsd17b12, Ibtk, Ice2, Igsf3, Ikbkg, Il2, Il36rn, Il6st, Ints7, Ipo8, Iqcf5, Jakmip1, Kbtbd12, Kcne4, Kcnip4, Kctd3, Kdm6a, Klhl24, Klhl3, Klhl40,
Kplce, Kprp, Krt1, Krt2, Krt25, Krt77, Krtap11-1, Krtdap, Larp1b, Larp4, Lgals7, Lgals8, Lmbr1, Lmo3, Lmod2, Lrba, Lrp1b, Lrriq1, Lyst, Macf1, Map3k13, Map3k19, Map3k4, Mapda, Marchf10,
Mark2, Mb, Mbd5, Mef2a, Mep1b, Mettl13, Mgam2-ps, Mgat4d, Mideas, Mphosph9, Mro, Mrpl51, Mrps18c, Msgn1, Myb, Mybpc1, Mybpc2, Myef2, Myf6, Myh1, Myh7, Myl1, Myl2, Mylpf, Myo16,
Myo18b, Myod1, Myom3, Myot, Mypn, N4bp2l2, Naa60, Ncapd2, Ncln, Ncr1, Ndrg1, Neb, Nedd8, Nek4, Nmd3, Nmnat3, Noazfp, Nrap, Nrk, Nucb2, Nup35, Nusap1, Nxt2, Odad2, Oip5,
Olfml2b, Omg, Opcml, Oplah, Or2t35, Or4d5, Or4f15, Or5ak23, Or5ak24, Or5ak25, Or8b3, Or8b3b, Or9i1, Or9i14, Or9i1b, Oxr1, Pcbp3, Pcca, Pcdha11, Pde10a, Phactr3, Phkg2, Phldb2, Phykpl, Pip4k2a,
Pip4p1, Pisd, Pithd1, Plac1, Plet1, Pole4, Ppl, Ppp1r11, Ppp1r12a, Ppp1r27, Ppp1r3a, Ppp4r3a, Ppp5c, Prdm6, Procr, Prom2, Prss1, Prss2, Prss23, Prss3, Psap, Psapl1, Psen2, Ptk2b, Ptp4a1,
Ptpre, Pycr2, Pygo1, Ranbp3, Rbfox1, Rbm25, Rbm26, Rchy1, Repin1, Rfpl4, Rgl2, Rgs21, Rgs22, Rimkla, Rims1, Rims2, Rpl3l, Rpp21, Rxrg, Ryr1, Sbsn, Scn11a, Scnn1a, Sema6a, Serpina12,
Serpinb12, Serpinb6a, Serpinb6b, Serpinb6c, Serpinb6d, Serpinb6e, Serpinb7, Sez6l, Sgip1, Sh3bp1, Shoc2, Sidt1, Sim1, Slc1a3, Slc27a2, Slc2a5, Slc30a5, Slc31a1, Slc35e3, Slc3a2, Slc43a3, Slco1a1, Slco1a4, Slco1a5, Slco1a6,
Slx, Slxl1, Sly, Smarcc1, Smg1, Smox, Smyd1, Smyd3, Snai3, Sox6, Spag9, Spata3, Spdl1, Spon1, Srpk1, Srpk2, Srprb, Srpx2, St18, St7l, Steap2, Stim1, Stk31, Stx1b, Sycp3,
Taf7l, Taf7l2, Tal1, Tanc2, Taok3, Tas2r119, Tbc1d23, Tbx15, Tcerg1, Tent4b, Tex11, Tgif1, Thoc5, Thsd7a, Thyn1, Timm13, Tjp2, Tlr3, Tmem131l, Tmem170, Tmem200a, Tmem217, Tmx3, Tnfsf10, Tnfsf13b,
Tnfsf4, Tnnc2, Tnni2, Tnnt1, Tpp1, Tpx2, Trdn, Trim21, Trim44, Trim54, Trpm8, Try10, Try4, Try5, Tsacc, Tsga10, Tshz2, Ttc23, Ttc32, Ttpa, Tyw5, Ube2u, Ubr1, Ubr4, Ugt1a10,
Ugt1a8, Ugt1a9, Uimc1, Ung, Usp53, Usp54, Vps13a, Wdr64, Wee2, Wwp2, Xirp1, Xirp2, Xlr, Xpo7, Xrn1, Yju2b, Ylpm1, Ythdf2, Zfp454, Zfp457, Zfp595, Zfp738, Zfp839, Zfp84, Zfp953,
Zranb1

Transcription factor: Hoxc10 (homeobox C10)
